cervix development
Mus musculus, Gene Ontology annotations

The reproductive developmental process whose specific outcome is the progression of the cervix over time, from its formation to the mature structure.

Identifier: GO:0060067
Parent terms: is a reproductive structure development; is a animal gross anatomical part developmental process
Aspect: biological process
Evidence codes: IMP mutant phenotype

Genes annotated directly (2):
- Lhx1 (LIM homeobox protein 1): involved in, IMP PMID:14695376
- Wnt5a (WNT family member 5A): acts upstream of or within, IMP (results in development of cervix uteri) PMID:15073149
